cel-miR-786
Caenorhabditis elegans, TargetScan Worm 6.2

Method: predicted from conserved seed matches in 3' UTRs; 8mer sites are usually the strongest, then 7mer-m8 and 7mer-A1

Predicted targets with a conserved site (16):
- frl-1 (GBD/FH3 domain-containing protein)
- sax-7 (Fibronectin type-III domain-containing protein;Neuroglian)
- lst-1 (Lateral signaling target 1 protein)
- mgrn-1 (RING-type E3 ubiquitin transferase)
- mca-3 (Calcium-transporting ATPase)
- kcc-1 (K+/Cl-Cotransporter;Solute carrier family 12 member 6)
- acs-13 (Long-chain-fatty-acid--CoA ligase)
- unc-11 (Phosphatidylinositol-binding clathrin assembly protein unc-11)
- mtpn-1 (ANK_REP_REGION domain-containing protein)
- dct-1 (NIP3 homolog)
- xpg-1 (XPG (Xeroderma Pigmentosum group G) DNA repair gene homolog)
- daf-12 (Nuclear hormone receptor HR3;Nuclear hormone receptor family member daf-12)
- pgap-3 (Post-GPI attachment to proteins factor 3)
- unc-70 (Spectrin beta chain)
- ipla-7 (PNPLA domain-containing protein)
- mig-15 (Serine/threonine-protein kinase mig-15)
